Set: LS-123
Species: Homo sapiens
Database: Harmonizome dataset GDSC Cell Line Gene Expression Profiles
Set type: cell line
Association: gene-cell line associations by differential expression of gene across cell lines
Measurement: gene expression by microarray

High expression (133):
GNGT1 CST5 BTG4 UBE2A ABHD3 GABARAPL1 C4BPB PANX1 RGS7 PRRG1 RBM7 HPGD MTM1 EDAR ATP4B FOXJ2 FMR1 ACE2 UBE2L6 PICALM SAV1 RSAD2 UST TMEM123 IFIH1
B3GNT2 BLZF1 HERC6 MYD88 OAS3 NUDT15 SPOCK2 KLK10 MOSPD1 EPM2A LY6G6C SUCLA2 NMU TLR4 PTGER2 TNNC1 RALB ANKRD10 IL20RA KISS1 DOCK9 FBXO31 KDM6A TCHH SLC6A20
SCEL ZW10 SOSTDC1 RP2 KLK6 SLC2A3 IL36RN KLK5 TDRD7 EXPH5 PLSCR1 RNASE1 CYP1A2 TSN UPK2 SNRPD1 ANKRD49 CTDSPL STS PCMT1 NSDHL ANO1 RIGI MBNL2 JRKL
SIX5 CEP76 H4C8 ZNF185 KRT20 OAS2 UNC50 IFIT1 FBXL14 MCTS1 NEDD9 KIF18A CHORDC1 RNF39 C1GALT1C1 VPS35 ENDOD1 TSPAN2 INSIG2 SPTLC1 IFIT3 TREML2 TLE1 PDE5A H2AC11
ITGBL1 OXSR1 PHKB CD9 SCML1 TMEM47 PKP2 SAP30L ANO2 MUC4 SRCAP STYK1 TRPV6 JPH2 OR7A5 KLF4 CLIC5 TNFSF15 GALNT12 ITFG1 SGPL1 RIOK3 CXCL10 PCDHA10 OLR1
POP4 H3C6 RTP4 MX2 CUL4B CST2 GCC1 IL3

Low expression (154):
PPAT DCAKD HIPK2 PCGF1 SRP72 MED24 DTX3 LIMK1 CCNT1 ZNF271P GRB2 PNKP TMEM121 DROSHA MPV17 DYRK3 THY1 IER3IP1 PTCD1 DSPP HOMER2 SUCLG1 PGGHG GFOD2 GRK4
ATL2 AGT EGR4 ATP5MC1 RPL39L RPS6KB2 ATP5F1A KIAA0513 FHIP2B HADHA DNAI7 MAGEB2 KCNF1 SPAG4 MTIF2 WNT8B P2RX2 TXN2 CACNA2D1 NACA2 MCTP1 ZNF41 NARF PPP1R10 PAICS
UNC45A KLHL11 COL9A2 NOC2L CASC3 TRAPPC8 DCTN1 AKR1B1 PCDH11X BIRC7 SCUBE3 TRAP1 POLG SUB1 MEIS1 MRPS27 MPHOSPH10 BASP1 TIPIN MYRIP GCAT OCLM CCDC28B EDC4 METTL16
GPS1 STX10 TTLL3 NLE1 RING1 POLR2B MIF SRRM2 NRSN2 PLEKHO2 MAPT PWWP2A MLX UBE4B NME3 THAP7 ENO1 THRA SMARCD1 USP19 IGSF9B BCL2 ARNT RNGTT DUS2
TOM1 GUSB ANAPC5 HLA-DQB2 CHST12 ARVCF STAB1 OAZ3 COX4I1 SF3A1 EIF3L RSAD1 IL2 WDR3 PPM1F B4GALT3 NOP10 CHRNA4 SIRPA COPS6 USP7 XYLT2 INTS12 DOCK10 MAPKBP1
NEK1 ADM2 NCDN AHCYL1 GPR135 TTLL12 ATP8B2 PRKDC DPYSL4 LTBP4 PDSS2 AQP7 TBCE TFAP4 NR2E1 ATP5MC2 TLL2 PPIL2 PACS1 GMPR2 WDR43 FGF5 SGCE OGFOD2 GTF3C2
MPPE1 TTC27 AAAS GOLPH3
